GO term: peptidyl-lysine 3-dioxygenase activity
Species: Schizosaccharomyces pombe
Database: Gene Ontology annotations
Description: Catalysis of the reaction: protein L-lysine + 2-oxoglutarate + O2 = protein 3-hydroxy-L-lysine + succinate + CO2.
Identifier: GO:0106155
Parent terms: is a 2-oxoglutarate-dependent dioxygenase activity; is a catalytic activity, acting on a protein
Aspect: molecular function
Evidence codes: ISS sequence or structural similarity

Genes annotated directly (1):
- jmj4 (histone demethylase Jmj4): enables, ISS
